# allergic rhinitis

Organism: Danio rerio
Source: Alliance of Genome Resources disease annotations
Evidence codes: IEA electronic annotation

A rhinitis that is an allergic inflammation and irritation of the nasal airways involving sneezing, runny nose, nasal congestion, itching and tearing of the eyes caused by exposure to an allergen such as pollen, dust, mold, animal dander and droppings of cockroaches or house dust mites.

Associated genes (114):
- abcb4 (ATP binding cassette subfamily B member 4): implicated via orthology, IEA based on ABCB1 (Hsa)
- ace (angiotensin I converting enzyme (peptidyl-dipeptidase A) 1): implicated via orthology, IEA based on ACE (Hsa)
- adipoqa (adiponectin, C1Q and collagen domain containing, a): marker via orthology, IEA based on ADIPOQ (Hsa)
- adipoqb (adiponectin, C1Q and collagen domain containing, b): marker via orthology, IEA based on ADIPOQ (Hsa)
- alox5a (arachidonate 5-lipoxygenase a): marker via orthology, IEA based on ALOX5 (Hsa)
- alox5ap (arachidonate 5-lipoxygenase activating protein): marker via orthology, IEA based on ALOX5AP (Hsa)
- alox5b.1 (arachidonate 5-lipoxygenase b, tandem duplicate 1): marker via orthology, IEA based on ALOX5 (Hsa)
- alox5b.2 (arachidonate 5-lipoxygenase b, tandem duplicate 2): marker via orthology, IEA based on ALOX5 (Hsa)
- alox5b.3 (arachidonate 5-lipoxygenase b, tandem duplicate 3): marker via orthology, IEA based on ALOX5 (Hsa)
- apoa4a (apolipoprotein A4 a): marker via orthology, IEA based on APOA4 (Hsa)
- apoa4b.1 (apolipoprotein A4 b, tandem duplicate 1): marker via orthology, IEA based on APOA4 (Hsa)
- apoa4b.2 (apolipoprotein A4 b, tandem duplicate 2): marker via orthology, IEA based on APOA4 (Hsa)
- apoa4b.3 (apolipoprotein A4 b, tandem duplicate 3): marker via orthology, IEA based on APOA4 (Hsa)
- bcl2a (BCL2 apoptosis regulator a): marker via orthology, IEA based on Bcl2 (Rno)
- bdnf (brain derived neurotrophic factor): marker via orthology, IEA based on BDNF (Hsa)
- cat (catalase): marker via orthology, IEA based on CAT (Hsa)
- ccl35.1 (chemokine (C-C motif) ligand 35, duplicate 1): marker via orthology, IEA based on CCL5 (Hsa)
- ccl35.2 (chemokine (C-C motif) ligand 35, duplicate 2): implicated via orthology, IEA based on Ccl11 (Rno) | marker via orthology, IEA based on CCL5 (Hsa)
- ccl38.1 (chemokine (C-C motif) ligand 38, duplicate 1): implicated via orthology, IEA based on Ccl11 (Rno) | marker via orthology, IEA based on CCL2 (Hsa)
- ccl38.6 (chemokine (C-C motif) ligand 38, duplicate 6): marker via orthology, IEA based on CCL2 (Hsa) | implicated via orthology, IEA based on Ccl11 (Rno)
- ccr11.1 (chemokine (C-C motif) receptor 11.1): marker via orthology, IEA based on CCR2 (Hsa), CCR5 (Hsa)
- ccr2 (C-C motif chemokine receptor 2): marker via orthology, IEA based on CCR2 (Hsa), CCR5 (Hsa)
- cd28 (CD28 molecule): implicated via orthology, IEA based on CTLA4 (Hsa)
- cd40 (CD40 molecule, TNF receptor superfamily member 5): marker via orthology, IEA based on CD40 (Hsa)
- cd40lg (CD40 ligand): marker via orthology, IEA based on CD40LG (Hsa)
- cd86 (CD86 molecule): marker via orthology, IEA based on CD86 (Hsa)
- chia.1 (chitinase, acidic.1): marker via orthology, IEA based on CHIT1 (Hsa)
- chia.2 (chitinase, acidic.2): marker via orthology, IEA based on CHIA (Hsa), CHIT1 (Hsa)
- chia.3 (chitinase, acidic.3): marker via orthology, IEA based on CHIA (Hsa), CHIT1 (Hsa)
- chia.4 (chitinase, acidic.4): marker via orthology, IEA based on CHIA (Hsa), CHIT1 (Hsa)
- chia.5 (chitinase, acidic.5): marker via orthology, IEA based on CHIA (Hsa), CHIT1 (Hsa)
- clec16a (C-type lectin domain containing 16A): implicated via orthology, IEA based on CLEC16A (Hsa)
- crlf2 (cytokine receptor like factor 2): implicated via orthology, IEA based on CRLF2 (Hsa)
- cxcr2 (C-X-C motif chemokine receptor 2): marker via orthology, IEA based on CXCR2 (Hsa)
- cyp2y3 (cytochrome P450, family 2, subfamily Y, polypeptide 3): implicated via orthology, IEA based on CYP2C19 (Hsa)
- dnah5 (dynein, axonemal, heavy chain 5): implicated via orthology, IEA based on DNAH5 (Hsa)
- egr1 (early growth response 1): implicated via orthology, IEA based on EGR1 (Hsa)
- emsy (EMSY transcriptional repressor, BRCA2 interacting): implicated via orthology, IEA based on EMSY (Hsa)
- ercc1 (ERCC excision repair 1, endonuclease non-catalytic subunit): implicated via orthology, IEA based on ERCC1 (Hsa)
- f2 (coagulation factor II, thrombin): marker via orthology, IEA based on F2 (Hsa)
- f2rl1.1 (F2R like trypsin receptor 1, tandem duplicate 1): marker via orthology, IEA based on F2RL1 (Hsa)
- f2rl1.2 (F2R like trypsin receptor 1, tandem duplicate 2): marker via orthology, IEA based on F2RL1 (Hsa)
- fga (fibrinogen alpha chain): implicated via orthology, IEA based on FGA (Hsa)
- glcci1a (glucocorticoid induced 1a): implicated via orthology, IEA based on GLCCI1 (Hsa)
- gsto1 (glutathione S-transferase omega 1): marker via orthology, IEA based on GSTO1 (Hsa)
- gsto2 (glutathione S-transferase omega 2): marker via orthology, IEA based on GSTO1 (Hsa)
- gstp1.1 (glutathione S-transferase pi 1.1): implicated via orthology, IEA based on GSTP1 (Hsa)
- gstp1.2 (glutathione S-transferase pi 1.2): implicated via orthology, IEA based on GSTP1 (Hsa)
- gzm3.2 (granzyme 3, tandem duplicate 2): marker via orthology, IEA based on CMA1 (Hsa)
- hmox1a (heme oxygenase 1a): marker via orthology, IEA based on HMOX1 (Hsa)
- hmox1b (heme oxygenase 1b): marker via orthology, IEA based on HMOX1 (Hsa)
- icam3 (intercellular adhesion molecule 3): marker via orthology, IEA based on ICAM1 (Hsa)
- ifng1 (interferon gamma 1): marker via orthology, IEA based on IFNG (Hsa) | implicated via orthology, IEA based on Ifng (Rno)
- ifng1r (interferon gamma related): marker via orthology, IEA based on IFNG (Hsa)
- ifngr1l (interferon gamma receptor 1-like): implicated via orthology, IEA based on IFNGR1 (Hsa)
- ighd (immunoglobulin heavy constant delta): implicated via orthology, IEA based on IGHE (Hsa)
- il10 (interleukin 10): marker via orthology, IEA based on IL10 (Hsa)
- il12rb1 (interleukin 12 receptor subunit beta 1): implicated via orthology, IEA based on IL12RB1 (Hsa)
- il13 (interleukin 13): implicated via orthology, IEA based on IL13 (Hsa)
- il13ra2 (interleukin 13 receptor subunit alpha 2): marker via orthology, IEA based on IL13RA2 (Hsa)
- il17a/f1 (interleukin 17a/f1): marker via orthology, IEA based on IL17A (Hsa), IL17F (Hsa); IEA based on IL17A (Hsa) | implicated via orthology, IEA based on IL17A (Hsa)
- il17a/f3 (interleukin 17a/f3): marker via orthology, IEA based on IL17A (Hsa), IL17F (Hsa); IEA based on IL17A (Hsa) | implicated via orthology, IEA based on IL17A (Hsa)
- il1b (interleukin 1, beta): marker via orthology, IEA based on IL1B (Hsa)
- il4 (interleukin 4): implicated via orthology, IEA based on IL4 (Hsa) | marker via orthology, IEA based on IL4 (Hsa)
- irak4 (interleukin 1 receptor associated kinase 4): implicated via orthology, IEA based on IRAK4 (Hsa)
- kdr (kinase insert domain receptor (a type III receptor tyrosine kinase)): marker via orthology, IEA based on KDR (Hsa)
- lpp (LIM domain containing preferred translocation partner in lipoma): implicated via orthology, IEA based on LPP (Hsa)
- ltc4s (leukotriene C4 synthase): implicated via orthology, IEA based on LTC4S (Hsa)
- mhc1uba (major histocompatibility complex class I UBA): marker via orthology, IEA based on HLA-G (Hsa)
- mhc1uma (major histocompatibility complex class I UMA): marker via orthology, IEA based on HLA-G (Hsa)
- mhc1zba (major histocompatibility complex class I ZBA): marker via orthology, IEA based on HLA-G (Hsa)
- mhc1zca (major histocompatibility complex class I ZCA): marker via orthology, IEA based on HLA-G (Hsa)
- mhc1zda (major histocompatibility complex class I ZDA): marker via orthology, IEA based on HLA-G (Hsa)
- mhc1zea (major histocompatibility complex class I ZEA): marker via orthology, IEA based on HLA-G (Hsa)
- mhc1zfa (major histocompatibility complex class I ZFA): marker via orthology, IEA based on HLA-G (Hsa)
- mhc1zja (major histocompatibility complex class I ZJA): marker via orthology, IEA based on HLA-G (Hsa)
- mhc2d8.45b1 (major histocompatibility complex class II d8.45b1): implicated via orthology, IEA based on HLA-DQB1 (Hsa)
- mhc2dab (major histocompatibility complex class II DAB gene): implicated via orthology, IEA based on HLA-DQB1 (Hsa)
- mhc2dbb (major histocompatibility complex class II DBB gene): implicated via orthology, IEA based on HLA-DQB1 (Hsa)
- mhc2dcb (major histocompatibility complex class II DCB gene): implicated via orthology, IEA based on HLA-DQB1 (Hsa)
- mhc2dgb (major histocompatibility complex class II DGB gene): implicated via orthology, IEA based on HLA-DQB1 (Hsa)
- mmp2 (matrix metallopeptidase 2): marker via orthology, IEA based on MMP2 (Hsa)
- mmp9 (matrix metallopeptidase 9): marker via orthology, IEA based on MMP9 (Hsa)
- nod1 (nucleotide-binding oligomerization domain containing 1): implicated via orthology, IEA based on NOD1 (Hsa) | marker via orthology, IEA based on NOD1 (Hsa)
- nod2 (nucleotide-binding oligomerization domain containing 2): marker via orthology, IEA based on NOD2 (Hsa) | implicated via orthology, IEA based on NOD2 (Hsa)
- nos2a (nitric oxide synthase 2a, inducible): marker via orthology, IEA based on NOS2 (Hsa)
- nos2b (nitric oxide synthase 2b, inducible): marker via orthology, IEA based on NOS2 (Hsa)
- nr3c1 (nuclear receptor subfamily 3, group C, member 1 (glucocorticoid receptor)): marker via orthology, IEA based on NR3C1 (Hsa)
- pon1 (paraoxonase 1): marker via orthology, IEA based on PON1 (Hsa)
- pparg (peroxisome proliferator-activated receptor gamma): marker via orthology, IEA based on PPARG (Hsa)
- prkg1a (protein kinase cGMP-dependent 1a): marker via orthology, IEA based on Prkg1 (Rno)
- ptgs1 (prostaglandin-endoperoxide synthase 1): marker via orthology, IEA based on PTGS1 (Hsa)
- roraa (RAR-related orphan receptor A, paralog a): implicated via orthology, IEA based on RORA (Hsa)
- rorab (RAR-related orphan receptor A, paralog b): implicated via orthology, IEA based on RORA (Hsa)
- si:zfos-411a11.2 (si:zfos-411a11.2): implicated via orthology, IEA based on CYP2C19 (Hsa)
- tacr1a (tachykinin receptor 1a): marker via orthology, IEA based on Tacr1 (Rno)
- tacr1b (tachykinin receptor 1b): marker via orthology, IEA based on Tacr1 (Rno)
- tbxa2r (thromboxane A2 receptor): implicated via orthology, IEA based on TBXA2R (Hsa)
- tgfb1a (transforming growth factor, beta 1a): marker via orthology, IEA based on Tgfb1 (Rno)
- tlr2 (toll-like receptor 2): implicated via orthology, IEA based on TLR2 (Hsa) | marker via orthology, IEA based on TLR2 (Hsa)
- tlr3 (toll-like receptor 3): marker via orthology, IEA based on TLR3 (Hsa)
- tlr4ba (toll-like receptor 4b, duplicate a): implicated via orthology, IEA based on TLR4 (Hsa)
- tlr7 (toll-like receptor 7): implicated via orthology, IEA based on TLR7 (Hsa)
- tlr8a (toll-like receptor 8a): implicated via orthology, IEA based on TLR8 (Hsa)
- tlr8b (toll-like receptor 8b): implicated via orthology, IEA based on TLR8 (Hsa)
- tlr9 (toll-like receptor 9): marker via orthology, IEA based on TLR9 (Hsa)
- tnca (tenascin Ca): implicated via orthology, IEA based on TNC (Hsa)
- tncb (tenascin Cb): implicated via orthology, IEA based on TNC (Hsa)
- tns1a (tensin 1a): implicated via orthology, IEA based on TNS1 (Hsa)
- tns1b (tensin 1b): implicated via orthology, IEA based on TNS1 (Hsa)
- vegfaa (vascular endothelial growth factor Aa): marker via orthology, IEA based on VEGFA (Hsa)
- vegfab (vascular endothelial growth factor Ab): marker via orthology, IEA based on VEGFA (Hsa)
- wdr36 (WD repeat domain 36): implicated via orthology, IEA based on WDR36 (Hsa)
- xpc (xeroderma pigmentosum, complementation group C): implicated via orthology, IEA based on XPC (Hsa)

Identifier: DOID:4481
Synonyms: allergic rhinitides; ALRH; atopic rhinitis; non-seasonal allergic rhinitis; perenial allergic rhinitis; pollenosis
Parent terms: is a respiratory allergy; is a rhinitis
